# decreased protein localization to chromatin

Organism: Schizosaccharomyces pombe
Source: PomBase single-locus phenotype annotations

A cell phenotype in which the localization of a protein to chromatin is decreased.

Genes whose perturbation gives this phenotype (8):
- cdk9 (P-TEFb-associated cyclin-dependent protein kinase Cdk9): cdk9deltaC (partial_amino_acid_deletion, Not assayed or wild type, cell growth assay) PMID:22508988
- clr4 (histone lysine H3-K9 methyltransferase (Suv39) Clr4): clr4delta (deletion, Co-immunoprecipitation experiment) PMID:37400983
- nse1 (Smc5-6 complex ubiquitin-protein ligase E3 subunit Nse1): nse1-C216S (amino_acid_mutation, Not assayed or wild type, cell growth assay) PMID:21976700
- nse5 (Smc5-6 complex non-SMC subunit Nse5): nse5delta (deletion, Chromatin immunoprecipitation experiment) PMID:30348841
- pir2 (C2H2-type zinc finger domain-containing protein): pir2-1 (amino_acid_mutation, Not assayed or wild type, Co-immunoprecipitation experiment) PMID:32415063
- prf1 (RNA polymerase II-associated Paf1 complex protein): prf1-R227A (amino_acid_mutation, Not assayed or wild type, Chromatin immunoprecipitation experiment) PMID:32366382; prf1-R296E (amino_acid_mutation, Not assayed or wild type, Chromatin immunoprecipitation experiment) PMID:32366382; prf1-R262E (amino_acid_mutation, Not assayed or wild type, Chromatin immunoprecipitation experiment) PMID:32366382
- set1 (histone H3-K4 methyltransferase Set1): set1delta (deletion, Chromatin immunoprecipitation experiment) PMID:38181050
- spt16 (histone H2A-H2B chaperone, FACT complex subunit Spt16): spt16-1 (unknown, Knockdown, Chromatin immunoprecipitation experiment) PMID:34731638

Further genes annotated to more specific terms (132):
- tor2 (TORC1 serine/threonine protein kinase Tor2)
- swi1 (replication fork protection complex subunit Swi1)
- hht2 (histone H3 h3.2)
- mis16 (histone H4 chaperone, CENP-A recruiting complex CENP-A chaperone Mis16)
- chp1 (heterochromatin (HP1) family chromodomain protein Chp1)
- arp8 (Ino80 complex subunit Arp8)
- sds21 (serine/threonine protein phosphatase PP1 catalytic subunit Sds21)
- ams2 (GATA-type transcription factor Ams2)
- cbf11 (DNA-binding transcription factor, CBF1/Su(H)/LAG-1 family Cbf11)
- teb1 (Myb family telomere binding protein)
- snf22 (SWI/SNF ATP-dependent chromatin remodeler Snf22)
- mga2 (IPT/TIG ankyrin repeat-containing transcription regulator)
- arp5 (Ino80 complex actin-like protein Arp5)
- pds5 (sister chromatid cohesion factor Pds5)
- res2 (MBF transcription factor complex subunit Res2)
- nrm1 (protein nrm1)
- sfc3 (transcription factor TFIIIC subunit Sfc3)
- set3 (putative histone H3 lysine methyltransferase Set3)
- hrp1 (CENP-A chaperone, CHD family Hrp1)
- csm1 (microtubule-site clamp monopolin complex subunit Csm1/Pcs1)
- hrk1 (haspin-like kinase Hrk1)
- lsd1 (histone demethylase SWIRM1)
- hos2 (class 1 histone deacetylase Hos2)
- cdc13 (G2/M B-type cyclin Cdc13)
- tor1 (TORC2 serine/threonine protein kinase Tor1)
- rnh1 (ribonuclease H Rnh1)
- cut3 (condensin complex SMC subunit Smc4)
- rdp1 (RNA-directed RNA polymerase (RDRC) Rdp1)
- ppn1 (cleavage and polyadenylation specificity factor complex-associated protein)
- rep2 (transcriptional activator MBF subunit Rep2)
- dcr1 (dicer)
- dis3 (3'-5' exoribonuclease subunit Dis3)
- mid1 (anillin-related medial ring protein Mid1)
- pob3 (histone H2A-H2B chaperone, FACT complex subunit Pob3)
- raf1 (CLRC ubiquitin ligase complex WD repeat subunit Raf1/Dos1)
- swi6 (heterochromatin (HP1) family chromodomain protein Swi6)
- mis6 (centromere connector protein mis6)
- hsk1 (Dbf4(Dfp1)-dependent protein kinase Hsk1)
- ccp1 (CENP-A histone disassembly chaperone Ccp1)
- dbp7 (ATP-dependent RNA helicase Dbp7)
- rec11 (meiotic cohesin complex STAG protein Rec11)
- spt6 (transcription elongation factor Spt6)
- chp2 (heterochromatin (HP1) family chromodomain protein Chp2)
- plo1 (Polo kinase Plo1)
- fft3 (protein Fft3)
- nuc1 (DNA-directed RNA polymerase I core subunit Nuc1)
- mmi1 (YTH family RNA-binding protein Mmi1)
- cds1 (replication checkpoint kinase cds1)
- cbp1 (ARS-binding protein Cbp1)
- swd22 (Set1C-histone-H3K4 methyltransferase complex subunit Swd2)
- orc1 (origin recognition complex subunit Orc1)
- sir2 (histone deacetylase, Sirtuin family, NAD-dependent Sir2)
- gcn5 (SAGA complex histone acetyltransferase catalytic subunit Gcn5)
- SPOM_SPAC9G1.08C (phospholipase)
- mus81 (Holliday junction resolvase subunit Mus81)
- prp10 (U2 snRNP-associated protein SF3B1)
- ani2 (FKBP-type peptidyl-prolyl cis-trans isomerase)
- mis15 (kinetochore protein Mis15)
- orc2 (origin recognition complex subunit Orc2)
- pho1 (extracellular acid phosphatase Pho1)
- ckb1 (CK2 family regulatory subunit Ckb1)
- php3 (CCAAT-binding factor complex subunit Php3)
- sfh1 (RSC complex subunit Sfh1)
- pht1 (histone H2A.Z-like protein Pht1)
- hst4 (histone deacetylase, Sirtuin family, NAD-dependent Hst4)
- msc1 (Swr1 complex histone demethylase subunit Msc1)
- ssl3 (cohesin loading factor Ssl3)
- mto1 (gamma tubulin complex linker Mto1)
- ssu72 (RNA polymerase II CTD phosphatase Ssu72)
- taz1 (telomere length regulator)
- snf21 (RSC-type complex ATPase Snf21)
- sep1 (DNA-binding forkhead transcription factor Sep1)
- cdc18 (MCM loader)
- rhp6 (ubiquitin-conjugating enzyme E2 2)
- mcl1 (DNA polymerase alpha accessory factor Mcl1)
- rps2202 (40S ribosomal protein uS8)
- iec1 (Ino80 complex subunit Iec1)
- fkh2 (DNA-binding forkhead transcription factor Fkh2)
- seb1 (poly(A)site selection protein Seb1)
- cbf12 (DNA-binding transcription factor, CBF1/Su(H)/LAG-1 family Cbf12)
- rap1 (telomere-binding protein Rap1)
- mbx1 (DNA-binding transcription factor, MADS-box Mbx1)
- tra1 (SAGA complex, phosphatidylinositol pseudokinase subunit Tra1)
- cwf10 (GTPase Cwf10)
- cdc2 (cyclin-dependent protein kinase Cdk1/Cdc2)
- SPOM_SPCTRNAARG.10 (tRNA-Arg)
- rps2201 (40S ribosomal protein uS8)
- nc-pho1 (ncRNA)
- bir1 (survivin Bir1)
- cnd2 (condensin complex non-SMC subunit Cnd2)
- mcs6 (transcription factor TFIIH associated cyclin-dependent protein kinase Mcs6)
- dna2 (DNA replication endonuclease-helicase Dna2)
- nht1 (Ino80 complex HMG box subunit Nht1)
- rif1 (telomere length regulator Rif1)
- swi3 (replication fork protection complex subunit Swi3)
- ies2 (Ino80 complex subunit Ies2)
- ies6 (Ino80 complex subunit Les6)
- cnp1 (centromere-specific histone H3 CENP-A)
- nts1 (protein Nts1)
- ago1 (argonaute)
- iec3 (Ino80 complex subunit Iec3)
- htb1 (histone H2B Htb1)
- ark1 (aurora kinase)
- orc5 (origin recognition complex subunit Orc5)
- rad4 (BRCT domain protein Rad4)
- lsk1 (P-TEFb-associated cyclin-dependent protein kinase Lsk1)
- pcn1 (DNA polymerase delta processivity factor)
- cdc23 (MCM-associated protein Mcm10)
- rpb1 (DNA-directed RNA polymerase II subunit Rpb1)
- mis4 (adherin Mis4)
- acr1 (RNA polymerase I upstream activation factor complex subunit Acr1)
- gad8 (serine/threonine protein kinase (AGC family) Gad8)
- spt5 (DSIF transcription elongation factor complex subunit Spt5)
- dis2 (type 1 serine/threonine-protein phosphatase catalytic subunit Dis2)
- raf2 (CLRC ubiquitin ligase complex subunit Raf2)
- yox1 (MBF complex corepressor Yox1)
- tas3 (RITS complex subunit 3)
- rhp18 (postreplication repair E3 ubiquitin-protein ligase)
- pol1 (DNA-directed DNA polymerase alpha catalytic subunit POL1)
- ncRNA.1343 (ncRNA)
- lem2 (LEM domain nuclear inner membrane protein Heh1/Lem2)
- dbp2 (DEAD-box ATP-dependent RNA helicase DBP2)
- ers1 (RNA-silencing factor Ers1)
- sld3 (DNA replication pre-initiation complex subunit Sld3)
- clr3 (class 2 histone deacetylase Clr3)
- ies4 (Ino80 complex subunit Ies4)
- cdc10 (DNA-binding transcription factor, MBF transcription factor complex subunit Cdc10)
- mis18 (kinetochore protein Mis18)
- mrc1 (claspin)
- set2 (histone lysine H3-K36 methyltransferase Set2)
- cdc20 (DNA polymerase epsilon catalytic subunit Cdc20)
- clp1 (Cdc14 family protein phosphatase Clp1)

Identifier: FYPO:0006631
Synonyms: decreased protein localisation to chromatin; reduced protein localization to chromatin
Parent terms: is a abnormal protein localization to chromatin
Child terms with annotated genes: decreased protein localization to chromatin during vegetative growth (123); decreased protein localization to chromatin at tRNA genes (3); decreased protein localization to chromatin at RNA polymerase II promoter during nitrogen starvation (1); decreased protein localization to chromatin during meiotic cell cycle (2); decreased protein localization to chromatin at promoter (12)
